# miR-382-5p (seed AAGUUGU)

Organism: Homo sapiens
Source: TargetScanHuman 8.0
Method: default predictions from seed matches in 3' UTRs; a lower score predicts stronger repression

Members: hsa-miR-382-5p GAAGUUGUUCGUGGUGGAUUCG

Cumulative weighted context++ score -0.4 or lower (4):
SFR1 GPR176 ATP5F1C TOP1

Score from -0.4 to -0.2 (23):
- PPP2R1B (protein phosphatase 2 scaffold subunit Abeta)
- PSPH (phosphoserine phosphatase)
- ZNF283 (zinc finger protein 283)
- POLA2 (DNA polymerase alpha 2, accessory subunit)
- LMTK3 (lemur tail kinase 3)
- OST4 (oligosaccharyltransferase complex subunit 4, non-catalytic)
- RP11-422N16.3
- ARIH2 (ariadne RBR E3 ubiquitin protein ligase 2)
- SCRG1 (stimulator of chondrogenesis 1)
- TSPYL1 (TSPY like 1)
- FBXO28 (F-box protein 28)
- METTL21A (methyltransferase 21A, HSPA lysine)
- NDUFA2 (NADH:ubiquinone oxidoreductase subunit A2)
- SCIMP (SLP adaptor and CSK interacting membrane protein)
- RHEX (regulator of hemoglobinization and erythroid cell expansion)
- SLC26A3 (solute carrier family 26 member 3)
- FOXN2 (forkhead box N2)
- HSPA2 (heat shock protein family A (Hsp70) member 2)
- AMOTL2 (angiomotin like 2)
- HMGN3 (high mobility group nucleosomal binding domain 3)
- HACD1 (3-hydroxyacyl-CoA dehydratase 1)
- SLAIN1 (SLAIN family member 1)
- SENP6 (SUMO specific peptidase 6)

Score weaker than -0.2, or not scored (191):
AAK1, AKIRIN1, AL021546.6, ALG10B, ANKS1A, APPBP2, ARFGEF1, ARHGEF12, ARID1B, ARPC2, ATP8B1, BACE1, BACH1, BTBD3, BTBD7, CASKIN1, CDK13, CHDH, CILK1, CLPX, CLTC, COL1A1, COL8A1, CPEB3, CPSF2,
CT62, CTDSPL2, DCAF12, DDX3X, DGKH, DHX15, DICER1, DIMT1, DKFZP761J1410, DLEU1, DLX3, DR1, DYRK2, EEF1A1, EIF3J, ELAVL4, EN2, EPC2, EXOC4, F2RL1, FAM168B, FAM184B, FBN1, FLI1, FOXD3,
FYTTD1, GABRA4, GABRB3, GALNT13, GAN, GATC, GFPT1, GGACT, GM2A, GPKOW, GPR155, GPR158, GRK5, GTF3C6, HHIP, HIPK3, HNMT, HOXB2, HS3ST3B1, HSPBAP1, HSPD1, IGFBP5, IKZF3, IL1RAPL1, IRF2BP2,
JAM2, KCNQ3, KLHL42, KMT5A, KPNA1, LHFPL3, LIMD2, LMX1A, LPP, LRATD2, LRP12, LSAMP, MBNL1, MIEF1, MMP16, MON1B, MXD1, MYPN, NAALADL2, NAV3, NDC1, NDFIP2, NEGR1, NEURL1B, NFIB,
NKAP, NKX2-5, NLK, NOL4L, NR2F2, NT5DC4, NUDT17, OCIAD2, OTUD6B, OTUD7B, P2RX6, PAM, PAPLN, PAPOLA, PAPOLG, PDE5A, PDPK1, PFKM, PLCB4, PLEKHG1, PLOD2, PLXNC1, PSME3, PTEN, PTGFRN,
RASGRF1, RERG, RHD, RPE, RPP30, RUNX1, RUNX3, SAE1, SAMD5, SCD, SCYL3, SGTB, SH3GLB1, SHC4, SIK2, SIRPA, SKP1, SLC16A13, SLC17A6, SLC35A5, SLC45A4, SLC71A2, SLC7A14, SLCO1A2, SMARCA5,
SMARCAD1, SMC3, SMOC1, SMURF2, SOAT1, SPCS2, SRGAP2, SRSF1, SSR3, STC1, STK35, STX6, SYNC, SYT1, TENM3, TET3, THBD, TIMM22, TLCD5, TMEM135, TMEM181, TMEM26, TNPO1, TOR1B, TPPP,
TTC28, UBE2G1, UBE2H, UBN2, UBTF, USP8, VEZF1, WDR55, XPR1, YBX1, YTHDC1, ZCCHC14, ZNF197, ZNF280C, ZNF451, ZNRF3
